Disease: agammaglobulinemia 7
Species: Drosophila melanogaster
Database: Alliance of Genome Resources disease annotations
Description: An agammaglobulinemia that has material basis in homozygous mutation in the PIK3R1 gene on chromosome 5q13.
Identifier: DOID:0081139
Synonyms: Agammaglobulinemia 7, Autosomal Recessive; AGAMMAGLOBULINEMIA, AUTOSOMAL RECESSIVE, DUE TO PIK3R1 DEFECT; AGM7
Parent terms: is a autosomal recessive disease; is a agammaglobulinemia
Evidence codes: IEA electronic annotation

Associated genes (1):
- Pi3K21B (Pi3K21B): implicated via orthology, IEA based on PIK3R1 (Hsa)
